BRI3
Homo sapiens, miEAA, NPInter mature

microRNAs (8):
- hsa-miR-143-3p
- hsa-miR-151a-3p
- hsa-miR-151b
- hsa-miR-324-3p
- hsa-miR-4770
- hsa-miR-6088
- hsa-miR-7-2-3p
- hsa-miR-877-3p
